# mitotic spindle collapse without elongation during prophase

Organism: Schizosaccharomyces pombe
Source: PomBase single-locus phenotype annotations

A cell phenotype in which a short mitotic spindle assembles, but does not elongate. The spindle pole bodies fail to separate, and often become spatially closer together, suggesting that the spindle shrinks.

Genes whose perturbation gives this phenotype (9):
- dis1 (TOG/XMAP215 microtubule plus end tracking polymerase Dis1): dis1delta (deletion, microscopy) PMID:21256022
- ase1 (antiparallel microtubule cross-linking factor Ase1): ase1delta (deletion, microscopy) PMID:15647375
- mde4 (microtubule-site clamp monopolin complex subunit Mde4): mde4delta (deletion, microscopy) PMID:19523829
- dis3 (3'-5' exoribonuclease subunit Dis3): dis3-54 (amino_acid_mutation, Not assayed or wild type, microscopy) PMID:17380189
- cut7 (kinesin-5 family plus-end directed microtubule motor, bimC subfamily Cut7): cut7-24 (amino_acid_mutation, Not assayed or wild type, microscopy) PMID:19686686
- ndc80 (protein Ndc80): ndc80-21 (amino_acid_mutation, Not assayed or wild type, microscopy) PMID:21256022
- dam1 (DASH complex subunit Dam1): dam1delta (deletion, microscopy) PMID:18262494
- mzt1 (putative mitotic spindle organizing protein Mzt1): mzt1-T27W (amino_acid_mutation, Not assayed or wild type, microscopy) PMID:23885124; mzt1-E10P (amino_acid_mutation, Not assayed or wild type, microscopy) PMID:23885124
- kms2 (protein Kms2): kms2+ (wild_type, Knockdown, microscopy) PMID:24963130

Identifier: FYPO:0002688
Synonyms: mitotic spindle collapse without elongation during prophase during vegetative growth; SPB convergence; spindle collapse without elongation during mitotic prophase; spindle pole body convergence
Parent terms: is a abolished mitotic spindle elongation during prophase; is a mitotic spindle collapse
